Gene list: Segmental vertebral anomalies
Species: Homo sapiens
Database: Enrichr library Rare Diseases AutoRIF ARCHS4 Predictions
Set type: genes associated with a disease
Resource: https://amp.pharm.mssm.edu/geneshot/

Genes (200):
NDST1, SREBF2, CYP2E1, SERPIND1, DYNC1H1, FGA, ANKRD52, ARHGAP35, SERPINA5, PRPF8, HSD17B6, CYP4A11, LONP1, ADH1A, FBXL19, BAG6, NFE2L1, F9, SLC25A47, GCN1, SLC39A14, CHPF, PTMS, C4A, GPR107,
CFI, C9, LRP5, RTKN, F7, PRRC2B, PLXNB1, AKT1, ATN1, ARHGEF17, TNPO2, C2orf72, UBFD1, GTF3C1, AP3D1, FKBP10, PTPRS, B4GALNT4, DAB2IP, DHCR7, PTPA, CYP2C9, C3, ATRN, EPHB4,
AMBP, TMEM63B, UBA1, GPT2, SMPD4, ITIH3, FGG, SERPINA4, DDB1, MBL2, LAMB2, MTND4P20, PLCG1, BOK, SCRIB, DVL3, LSS, AGXT, HPN, CDC42BPB, CPB2, MST1, DPYS, CTNND1, EIF4G1,
CNOT12, ILF3, ABL1, CTNNA1, CDC42EP1, PC, UGT1A4, ALB, SERPINF2, AOX1, C8B, AFM, AGT, SLC39A7, APOA5, DAG1, ITIH2, SLCO1B1, CFHR4, MTSS2, AHCY, MTA1, ERF, APOH, ZNF664,
CFHR2, EPHX1, HAO1, KNG1, SLC38A3, C8A, PLXNB2, TRIM28, TM9SF4, ANGPTL3, COL18A1, FGB, PRRC2A, TSPAN9, C4B, F12, HPR, UGT2B10, POR, ACSS3, NOMO2, EIF3C, TAOK2, VTN, P4HB,
LMNB2, CYP2C8, APOC4-APOC2, CEP170B, GANAB, PTPRF, ANG, RAD23B, CLUH, SAA4, PLG, SMG5, ITIH1, EIF3B, PCYT2, HDLBP, CDK16, FGL1, TDO2, PTBP1, SERPINC1, HGFAC, GALNT2, ITIH4, GJB1,
CFB, CERS2, ARFGAP1, ORM1, MAT1A, TF, RRBP1, SEC61A1, ADH6, MST1P2, SLC2A2, HDGF, PTK7, HPX, F2, SLC22A1, FTCD, ORM2, C3P1, VAV2, PRODH2, ATXN2L, GLUD1, INTS1, ALDH4A1,
USP5, KHSRP, MOGS, NOMO1, C4B_2, BCAR1, F11, FAM168B, PAH, HUWE1, SLC4A2, ZC3H7B, PROC, HPD, PDIA4, RUSF1, VARS1, SLC22A7, CFHR5, C4BPA, ACSM5, SLC12A4, MEGF8, PRPF19, ASGR2
